# Alpers-Huttenlocher syndrome

Organism: Homo sapiens
Source: DISEASES (Jensen lab), knowledge channel; confidence from 1 to 5

A mitochondrial DNA depletion syndrome that is characterized by a clinical triad of psychomotor retardation, intractable epilepsy, and liver failure in infants and young children, and has material basis in autosomal recessive inheritance of homozygous or compound heterozygous mutation in the nuclear gene encoding mitochondrial DNA polymerase gamma (POLG) on chromosome 15q26.

Genes annotated directly (1):
- POLG (DNA polymerase gamma, catalytic subunit): confidence 5, MedlinePlus

Identifier: DOID:0080122
Synonyms: Alper's disease; Alper's syndrome; Alper disease; Alpers' disease or gray-matter degeneration; Alpers diffuse degeneration of cerebral gray matter with hepatic cirrhosis; Alpers disease
Parent terms: is a autosomal recessive disease; is a mitochondrial DNA depletion syndrome; is a cerebral degeneration; is a liver cirrhosis; is a mitochondrial encephalomyopathy; is a Demyelinating Autoimmune Diseases, CNS
